Organism: Danio rerio
Source: Gene Ontology annotations
Aspect: biological process
Evidence codes: IBA biological aspect of ancestor

Genes annotated directly (1):
- apoc1 (apolipoprotein C1): involved in, IBA

Further genes annotated to more specific terms (1):
etfbkmt

GO term: negative regulation of lipid catabolic process
Any process that stops, prevents, or reduces the frequency, rate or extent of the chemical reactions and pathways resulting in the breakdown of lipids.
Identifier: GO:0050995
Synonyms: down regulation of lipid catabolic process; down-regulation of lipid catabolic process; downregulation of lipid catabolic process; negative regulation of lipid breakdown; negative regulation of lipid catabolism; negative regulation of lipid degradation
Parent terms: is a negative regulation of catabolic process; is a negative regulation of lipid metabolic process; is a regulation of lipid catabolic process
Regulates: negatively regulates lipid catabolic process
Child terms with annotated genes: negative regulation of fatty acid beta-oxidation (1)
